Insulin-like receptor signaling pathway (INS)
Drosophila melanogaster, FlyBase signaling pathways

Identifier: FBgg0000910
Child terms with annotated genes: Insulin-like receptor signaling pathway core components (INS-C) (29); Negative regulators of insulin-like receptor signaling pathway (INS-N) (29); Positive regulators of insulin-like receptor signaling pathway (INS-P) (22)

Insulin-like receptor signaling pathway core components (INS-C) (29):
Akt, chico, cnk, drk, Dsor1, fkh, foxo, Glyp, HDAC4, Ilp2, Ilp3, Ilp5, Ilp6, InR, Lnk, mTor, Myc, Pdk1, Pi3K21B, Pi3K92E, raptor, Rheb, rl, S6k, Sik2,
Sik3, sima, tgo, Thor

Negative regulators of insulin-like receptor signaling pathway (INS-N) (29):
- Cul1 (Cullin 1)
- dock (dreadlocks)
- Fmr1 (Fragile X messenger ribonucleoprotein 1)
- gig (gigas)
- Ide (Insulin degrading metalloproteinase)
- ImpL2 (Ecdysone-inducible gene L2)
- Lar (Leukocyte-antigen-related-like)
- mir-263b (mir-263b stem loop)
- mir-276a (mir-276a stem loop)
- mir-305 (mir-305 stem loop)
- Mkp3 (Mitogen-activated protein kinase phosphatase 3)
- mts (microtubule star)
- PIP4K (Phosphatidylinositol 5-phosphate 4-kinase)
- Pp2A-29B (Protein phosphatase 2A at 29B)
- PRAS40 (Proline-rich Akt substrate 40 kDa)
- Pten (Phosphatase and tensin homolog)
- Ptp61F (Protein tyrosine phosphatase 61F)
- Roc1a (Regulator of cullins 1a)
- Sdr (Secreted decoy of InR)
- sgg (shaggy)
- SkpA (SKP1-related A)
- slmb (supernumerary limbs)
- srl (spargel)
- STUB1 (STIP1 homology and U-box containing protein 1)
- trbl (tribbles)
- Tsc1 (Tsc1)
- ush (u-shaped)
- wdb (widerborst)
- wrd (well-rounded)

Positive regulators of insulin-like receptor signaling pathway (INS-P) (22):
Cdc37 CycG DENR Elp6 Hsp83 ImpL2 lin-28 lncRNA:Irar Lpin Lst8 meep melt mir-137 mir-8 Mkrn1 Mob4 mTor Pp1-87B rictor Sin1 step Usp47
